(+)-THALIPORPHINE
Homo sapiens, DGIdb

Targets (5):
- MAPT (microtubule associated protein tau): DTC
- CYP3A4 (cytochrome P450 family 3 subfamily A member 4): DTC
- TP53 (tumor protein p53): DTC
- HSD17B10 (hydroxysteroid 17-beta dehydrogenase 10): DTC
- THRB (thyroid hormone receptor beta): DTC
